Compound: chlorpropamide
Species: Homo sapiens
Database: DSigDB
Evidence: approved drug, ChEMBL activity

Targets (6):
- CYP1A2 (cytochrome P450 family 1 subfamily A member 2)
- CYP2C19 (cytochrome P450 family 2 subfamily C member 19)
- CYP2C9 (cytochrome P450 family 2 subfamily C member 9)
- CYP2D6 (cytochrome P450 family 2 subfamily D member 6 (gene/pseudogene))
- CYP3A4 (cytochrome P450 family 3 subfamily A member 4)
- NFKB1 (nuclear factor kappa B subunit 1): Potency 446.7 nM
